Organism: Caenorhabditis elegans
Source: WormEnrichr library Phenotypes WormBase 2018
Set type: genes associated with a phenotype

Genes (10):
- bed-3 (Zinc finger BED domain-containing protein 3)
- skn-1 (BZIP domain-containing protein;Protein skinhead-1)
- egl-44 (TEA domain-containing protein;Transcription enhancer factor-like protein egl-44)
- tbx-35 (T-box transcription factor tbx-35)
- lin-17 (Frizzled-4)
- mep-1 (MOG interacting and ectopic P-granules protein 1)
- pry-1 (Axin-like protein pry-1)
- elt-3 (Transcription factor elt-3)
- lin-44 (Abnormal cell lineage protein 44)
- pag-3 (Zinc finger protein GFI1 homolog pag-3)

Gene list: pattern of gene expression variant WBPhenotype:0000111
